microRNA set: vascular endothelial growth factor signaling pathway (GO:0038084)
Species: Mus musculus
Database: miEAA, GO Annotations indirect mature

microRNAs (43):
- mmu-miR-106a-5p
- mmu-miR-126a-3p
- mmu-miR-1298-5p
- mmu-miR-146a-5p
- mmu-miR-149-5p
- mmu-miR-150-5p
- mmu-miR-15a-5p
- mmu-miR-16-5p
- mmu-miR-17-3p
- mmu-miR-17-5p
- mmu-miR-1b-5p
- mmu-miR-20a-5p
- mmu-miR-20b-5p
- mmu-miR-26a-5p
- mmu-miR-26b-5p
- mmu-miR-297b-3p
- mmu-miR-29b-3p
- mmu-miR-3104-3p
- mmu-miR-324-3p
- mmu-miR-329-3p
- mmu-miR-340-5p
- mmu-miR-34a-5p
- mmu-miR-34b-5p
- mmu-miR-362-3p
- mmu-miR-381-3p
- mmu-miR-466a-3p
- mmu-miR-466b-3p
- mmu-miR-466c-3p
- mmu-miR-466d-3p
- mmu-miR-466e-3p
- mmu-miR-466f-3p
- mmu-miR-466i-3p
- mmu-miR-466p-3p
- mmu-miR-467f
- mmu-miR-467g
- mmu-miR-499-5p
- mmu-miR-539-3p
- mmu-miR-592-5p
- mmu-miR-669n
- mmu-miR-871-5p
- mmu-miR-883a-3p
- mmu-miR-883b-3p
- mmu-miR-93-5p
